# acetyl-CoA transport

Organism: Sus scrofa
Source: Gene Ontology annotations
Aspect: biological process
Evidence codes: IEA electronic annotation

The directed movement of acetyl-CoA into, out of or within a cell, or between cells, by means of some agent such as a transporter or pore. Acetyl-CoA is a derivative of coenzyme A in which the sulfhydryl group is acetylated; it is a metabolite derived from several pathways (e.g. glycolysis, fatty acid oxidation, amino-acid catabolism) and is further metabolized by the tricarboxylic acid cycle. It is a key intermediate in lipid and terpenoid biosynthesis.

Genes annotated directly (1):
- SLC25A47 (solute carrier family 25 member 47): involved in, IEA

Further genes annotated to more specific terms (1):
- SLC33A1 (solute carrier family 33 member 1)

Identifier: GO:0015876
Parent terms: is a fatty-acyl-CoA transport
Child terms with annotated genes: acetyl-CoA transmembrane transport (1)
